Disease: spondylocostal dysostosis 7
Species: Xenopus laevis
Database: Alliance of Genome Resources disease annotations
Description: A spondylocostal dysostosis characterized by severe rib and vertebral malformations, which may result in lethal respiratory compromise that has material basis in homozygous mutation in the DMRT2 gene on chromosome 9p24.
Identifier: DOID:0061255
Synonyms: SCDO7; SPONDYLOCOSTAL DYSOSTOSIS 7, AUTOSOMAL RECESSIVE
Parent terms: is a Spondylocostal Dysostosis, Autosomal Recessive
Evidence codes: IEA electronic annotation

Associated genes (2):
- dmrt2.L (doublesex and mab-3 related transcription factor 2 L homeolog): implicated via orthology, IEA based on DMRT2 (Hsa)
- dmrt2.S (doublesex and mab-3 related transcription factor 2 S homeolog): implicated via orthology, IEA based on DMRT2 (Hsa)
